Set: Negative regulation of FGFR2 signaling
Species: Homo sapiens
Database: Harmonizome dataset Reactome Pathways 2024
Link: https://reactome.org/PathwayBrowser/#/R-HSA-5654727
Set type: pathway
Association: protein-pathway associations from curated pathways
Measurement: association by literature curation

Genes (34):
FGF5, GRB2, PPP2CA, FGF6, FGF20, FGF10, RPS27A, UBA52, CBL, BRAF, SRC, PTPN11, PPP2R1A, FRS2, FGF18, FGF17, FGFR2, FGF3, FGF16, FGF2, MAPK3, MAPK1, UBB, FGF8, FGF1,
FGF22, FGF23, SPRY2, FGF7, FGF9, UBC, PPP2CB, MKNK1, FGF4
